Organism: Homo sapiens
Source: Enrichr library Virus-Host PPI P-HIPSTer 2020
Set type: human proteins that interact, or are predicted to interact, with a virus or viral protein
Resource: http://phipster.org/

Genes (30):
- EZR (ezrin)
- FN1 (fibronectin 1)
- FASLG (Fas ligand)
- STAT3 (signal transducer and activator of transcription 3)
- YWHAB (tyrosine 3-monooxygenase/tryptophan 5-monooxygenase activation protein beta)
- SFN (stratifin)
- NPM1 (nucleophosmin 1)
- YWHAZ (tyrosine 3-monooxygenase/tryptophan 5-monooxygenase activation protein zeta)
- BRCA1 (BRCA1 DNA repair associated)
- BAG3 (BAG cochaperone 3)
- YWHAG (tyrosine 3-monooxygenase/tryptophan 5-monooxygenase activation protein gamma)
- YWHAQ (tyrosine 3-monooxygenase/tryptophan 5-monooxygenase activation protein theta)
- SUMO2 (small ubiquitin like modifier 2)
- YWHAH (tyrosine 3-monooxygenase/tryptophan 5-monooxygenase activation protein eta)
- PFAS (phosphoribosylformylglycinamidine synthase)
- SRC (SRC proto-oncogene, non-receptor tyrosine kinase)
- CD8A (CD8 subunit alpha)
- EP300 (EP300 lysine acetyltransferase)
- STAT1 (signal transducer and activator of transcription 1)
- VARS1 (valyl-tRNA synthetase 1)
- APP (amyloid beta precursor protein)
- YWHAE (tyrosine 3-monooxygenase/tryptophan 5-monooxygenase activation protein epsilon)
- ATM (ATM serine/threonine kinase)
- VCAM1 (vascular cell adhesion molecule 1)
- CSNK2A1 (casein kinase 2 alpha 1)
- GRB2 (growth factor receptor bound protein 2)
- ICAM1 (intercellular adhesion molecule 1)
- LILRB1 (leukocyte immunoglobulin like receptor B1)
- UBD (ubiquitin like modifier D)
- SRPK2 (SRSF protein kinase 2)

Set: Human rhinovirus A20 1D
